# hsa-miR-2964a-5p

Organism: Homo sapiens
Source: Enrichr library TargetScan microRNA 2017
Set type: predicted targets of a microRNA
Resource: http://www.targetscan.org/

Genes (1825):
GNA14, PRAMEF13, SULF1, ANKRD16, CYB5B, ZC3H11D, MED22, FRMD4B, MED19, SMARCC1, H6PD, CCNQ, PAQR4, CCDC69, METTL16, SEMA4F, BMS1, YBX2, CACNA2D2, ZNHIT3, PTPRB, MCF2L, TMEM250, ERBB4, ETS2,
CACNG8, MTRNR2L1, RCAN2, KRAS, TAOK1, SLC25A12, PDE4D, LUZP1, KLHL12, CARINH, TEX101, ITIH5, HLF, LZTFL1, ITGB8, DDAH1, IL1RAPL1, SLC35E2A, HMG20A, UBL4A, ZBTB39, FBXL17, FCGR2A, CRMP1, ACYP2,
ELL2, MAU2, VGLL4, SYNCRIP, PTDSS2, GRAMD4, DDX19A, RPL28, MTOR, ADAMTS17, ATPAF1, FREM2, UBE2D3, SLC38A1, KCNJ4, KLF6, TCF15, SLC25A35, POTEM, ONECUT2, PPIL2, STS, APOL6, PRAMEF1, SLC12A8,
EPPIN, TERF2, SIGLEC14, MBTPS2, IRGQ, CAPN6, UVRAG, BEND4, ZNF471, SHROOM1, MME, KBTBD6, CEBPG, DMRTB1, CD302, GGA3, RBFOX2, RHBDD1, TRMT2A, SFRP4, CELF3, FANCC, GPD1, ARHGEF7, KDELR2,
PLA2G4D, CCDC50, ISY1, PNKD, AGPAT4, NT5C2, BMP3, FNDC5, MT-TP, TMTC1, ZNF678, TRIP13, THAP10, C3AR1, CCNL2, SLC7A6, DHRS13, ALPI, KY, MTRNR2L3, C16orf82, HAPSTR1, TFDP2, SRC, BFAR,
RPP30, TVP23A, KLB, PCMTD2, NLGN4X, CASR, CPNE5, STXBP5L, WIPI1, AFAP1L2, SLC26A4, MAPRE2, DDX19B, LIFR, AKAP13, RPRD1B, ZNF250, CCNJ, DAAM1, BORA, SACM1L, SNCAIP, MTRNR2L4, ERAS, HSPB7,
HECTD1, GOSR2, MBL2, MS4A14, PPT2, LCE1C, BMERB1, ZFP30, GNE, KCTD13, GPR26, KLHL32, NIT1, ZNF862, ITPRIPL2, SLC25A15, OXSR1, SERPINB9, LBH, PPP1R3F, MSL2, ADD1, GNAI3, SLC39A7, CCDC9B,
AGO4, SBK1, MAST4, CPT1A, EPHA8, PFKFB2, MAST3, CAPN8, RELCH, KDR, FBXW5, POLR2J2, PARP14, DOK6, KCTD9, TEC, AHNAK2, PDCD2, TBC1D16, THAP1, RHOU, PRRG1, ZDHHC3, SCAI, LMX1B,
TCF4, CHAC1, FAM219B, EPHA10, NCAPH, ST3GAL1, KIAA0232, DVL3, TRIM29, SKP1, WDR4, ATP1B4, ALG9, COL6A5, DVL1, RAB3IP, IRAG2, MTNAP1, ENAH, P4HB, PAPPA, TEKT4P2, XTBD1, ATP10D, TEX14,
ZNF680, ZRANB1, IQGAP2, SELENOW, GALNT13, KNOP1, RPS6KL1, FOXP1, AKR1D1, USP48, FANCD2, ZNF816, SPRY3, FANCA, PGM2L1, KIAA2013, TBC1D8B, DDA1, SLC30A7, DTWD1, CACNA1E, GARRE1, UBE2D1, DAP3, RBMS3,
NGFR, ATP2B2, SLC26A1, LARP4B, SLC6A19, EML4, TANC2, CDH23, SFT2D3, RALGPS2, LPXN, SLC23A1, CNOT7, FAM168B, KRT9, ADD2, KCNT1, ARL6IP5, MOB3A, IGFL3, DLX3, GJC1, PKHD1, SENP1, TNFAIP2,
FUT9, ADCYAP1R1, TOP3A, MIR646HG, ATG2B, B3GAT2, SLAMF1, PLEKHM3, BTBD1, ZNF266, CFAP263, RAP1GAP2, AGMO, CDC42EP4, TXK, SCN3A, LMO4, PGM3, CA8, FAM114A1, CCDC97, PPP1R16B, ADAMTS6, SPATA31D3, SERP2,
FASTKD2, APLNR, CCBE1, CD74, DNAJC5G, SUSD5, CBFB, CD52, FCHSD1, STX2, SLC5A1, OR9Q1, TMEM139, KNSTRN, MAP3K13, ZNF75A, ZNF578, CANX, SMARCA5, NTN1, PAX5, SIRPB1, BID, ZNF765, TOMM7,
TUB, PPP2R5E, EGF, GMPPB, C19orf53, ELAVL3, ARHGEF38, CPSF4, BRD4, PDE1C, PHACTR2, LINC02693, PTPN2, BMP8A, MLEC, HECW2, MSI2, DLL4, TFCP2L1, MAPT, SGK1, NMNAT3, ZNF772, PDK3, TRAM2,
NEDD4, BYSL, PPP1CB, CD80, DPT, HEMK2, IRS1, CHAD, API5, GAD2, ADH5, TIPE1, SLC10A7, PIP4P2, C11orf87, HPS1, ZNF280B, ZNF160, BMP8B, CLCN6, AQP7, STN1, MUC21, CNOT2, MDM2,
CNTN1, PITPNB, THUMPD1, SLC5A10, VAV2, RPL37A, ZNF22-AS1, GMEB2, JRK, ZNF708, FHDC1, SDC1, FLT4, LCORL, MIER3, GAREM2, ZFYVE1, RBM26, NCS1, KIAA0513, TP53TG3B, CA6, EHF, KCNMB2, CELF2,
OPALIN, CAMK2B, EXOC2, DACH1, GRHL1, FPGT, USP31, SIGLEC12, HTR1D, ECE1, ELL3, SRCIN1, KIAA0930, TRIM39, MVB12B, XPNPEP3, TIMM8A, ZNF813, NDOR1, ZNF514, BSND, MAP9, CNR1, ST6GALNAC3, SH3TC2,
FKTN, SLC12A7, NATD1, ECT2, FAM86B1, FGFR3, FRS2, CAND1, ZFP64, OPRK1, ANKRD30A, NIN, NABP1, EPHA5, EIF4A1, PAQR9, GLYR1, ZFYVE26, RNF4, LRRC27, CHUK, CBFA2T2, GFPT1, AIF1L, UNC5C,
OLFML2A, ZNF71, FAM117B, CLN6, GOLT1B, COLGALT1, SCD5, SEC14L4, GOSR1, MMD2, RGS6, MAPK9, UBA52, SLC2A10, CHKA, DCUN1D2, NIBAN1, TRAPPC10, SLCO1A2, XKR6, RGPD2, RBM18, MS4A15, TRIM67, DAPK2,
CIMIP2B, SERINC5, GRM1, CACYBP, VOPP1, RNF40, AMZ1, SIAH3, SUCNR1, ZNF518A, PPP1R1B, SRSF6, PRKCA, DIPK1B, MCCC2, CLOCK, KIAA1210, SYK, CSRNP3, GFPT2, GRM6, HDAC2, SLU7, MIP, PCYT1A,
CNST, ZMIZ1, DPH3, ADAMTSL1, HDDC3, DTX4, TEX19, CERK, SLC2A14, SYNGAP1, ANKRD33B, SYS1, WEE2, GAPVD1, ZNF644, WDR26, COL12A1, ARHGEF37, ACOT11, DDX47, SKAP2, ATP8B2, PRDM16, SCARB1, SLC44A1,
TDRD6, BMPR1B, UST, KCNK10, STK4, ZMIZ2, ZDHHC7, PTN, NOX4, MSR1, PEG3, HHLA2, TMEM237, GIT2, AREL1, ALPK3, EYA4, HYDIN, SIK2, PHF2, EIF5A2, MOCS1, ADAM12, MANSC1, PPP1R37,
NINL, KLF9, MAOA, SUMO2, STX17, INHBE, ENDOD1, AMMECR1L, AGAP1, MDM4, KANSL3, PABIR3, NIPSNAP3A, KLF11, PSAPL1, RTCB, MED17, NOXRED1, ZNF655, MGRN1, APLP2, ZPR1, STC1, FMN1, NUDT12,
EFR3A, RAB8B, WNT4, CEP57, SUPT7L, SFMBT1, KRTAP26-1, RNMT, ZNF786, ATP5MF-PTCD1, M6PR, GREB1, SRD5A1, PKNOX1, POFUT2, GLI3, MRTO4, SMAD2, NRIP1, PPP6C, ONECUT1, B3GALT5, XRN1, AMER1, ZNF317,
GNAL, TGS1, TRIM32, KCNN3, GRIK3, DLG2, AKT3, CMC4, TIGAR, VEZF1, ERBB3, DACT1, APEX2, CALCOCO1, PIGM, HHIP, ADGRL1, BCL11B, TNRC6B, NAA15, TCAIM, CLDN10, CNIH3, STAG2, KCNK3,
PLXNA2, CHID1, RIPPLY1, PDE11A, PDE1B, RAB35, HMGN4, MC2R, ANKRD34A, TOB1, BACH1, SLC25A48, CPPED1, NUDT10, TUT7, NAP1L5, NIPAL3, SUDS3, KAZN, CAB39L, SLC2A3, MAPK12, PRAMEF14, ZNF716, CA14,
SAA2, LALBA, CADM2, SH3PXD2B, C1orf52, CTDSPL2, USP2, MARCHF8, TTC23, SPOPL, RORB, SRR, TRIB1, ENPEP, GUCY1B1, DEXI, AKAP11, CD84, LINC02877, PDE6A, SYNRG, STARD13, CFLAR, MYEOV, CENPN,
RBM14, PIGH, LPCAT1, STX11, DNM3, AQP4, LIMCH1, TLL1, CRIM1, PIGC, SNX18, PPP3CA, ZNF248, PHC3, SGCD, SYTL2, CCM2L, PKP2, HELZ, GABRR1, ANKRD26, GABARAPL1, MALT1, SH3D19, IFNLR1,
CD83, RPS11, LCN10, NCALD, FAM133A, SEPTIN8, ZMAT3, VMA21, GNG4, MPPED1, EVI5L, INSR, SLC25A17, DPYSL2, MDH2, CCDC47, BNIP3L, MAP3K2, NR4A3, MAGEB6, F13A1, ARSD, LILRB4, RBSN, FRMD1,
ZNF773, MOB3B, ZNF609, SEPTIN3, MOG, PSME3IP1, CYYR1, SLC35E2B, LIX1, H1-7, ACKR2, FUNDC2, ALDH1B1, PPIB, NCKAP5, CCDC144A, SOCS3, CELF1, YIPF5, CCP110, WWC2, MYO5A, NLN, ALDH1L2, TIMP3,
RIMKLA, KLF10, ABCG5, CYP4V2, CXCR2, GIMAP1, MPRIP, ITCH, ELAVL1, SERTAD2, ATRNL1, LETM1, CDH11, DNAJC11, CCNG1, PDE4C, PEDS1, SCAMP1, ATP6V0C, RAB11FIP3, CDCP1, HEY2, ZIC4, EXOSC6, JOSD1,
KLF17, TPD52L3, ZNF277, AGPAT5, DENND4A, ZNF611, CARD8, WDR43, BCL6B, FOXJ2, SETD5, SERBP1, CISD2, IRAG1, HLA-DOA, CYB561A3, C3orf70, NOP58, ULBP2, ZWILCH, ALG10, MMP24, DTWD2, PFKFB4, FGD4,
CCDC149, DHDDS, SHB, BMPR2, UFSP1, MTRNR2L7, NUCKS1, ARHGAP35, ICMT, CHCHD3, SPAM1, PON1, SPAG16, GAS7, PIKFYVE, ZNF566, ENTPD5, ARHGEF2, RPA1, ZC3H12C, FARSB, GNPDA2, GTF2H1, PNMA1, ISCA1,
PRAF2, OPRL1, MDGA2, LY6H, FCRL4, NFYB, TMEM62, CREB1, RND1, SERPINE1, ENPP1, DCAF10, GORAB, C1orf21, SCN3B, SEC14L2, ARC, GLCCI1, ZNF761, ARID2, IPO4, ATP2B3, SMYD5, SLC41A1, ZFAND5,
TREML4, GRIA4, PTPRN2, ZNF202, RBM20, CTDSP1, PRSS12, TLCD4, PCNX3, COX11, TLR6, SMC6, F2RL2, BTBD9, STON1, IL36RN, SPIN4, OVOL1, SCAMP3, NDST1, LINC03042, TMCC3, HIPK2, TNS1, PREX1,
MCC, PTGER3, KCNA6, NKAIN1, AHRR, AEBP2, TNC, WASL, SREK1, MYNN, LNP1, GPR107, AGFG1, PLEKHA8, SMAD3, ACVR2A, RNF180, ACOD1, ZNF33B, TSC22D3, LIMD1, CCDC141, CXorf38, SLC18A2, ACVR2B,
TRPM6, RRP15, MTF1, MAT2A, RASSF5, LMBR1, FAM86C1P, DISC1, SPATA12, SAR1B, MYOM3, INO80E, SHISAL1, GRTP1, P3H3, RNF187, ZYG11B, MBP, NCBP3, CROT, RAB6B, GNG7, CHST15, STAT5B, R3HDM1,
ZHX3, ADARB2, ARHGEF18, THPO, TARDBP, REPS2, APRG1, PIGR, NUDT15, GDPD1, UBTF, ABCB1, CBL, PEG10, ZFTRAF1, GNL3L, CDK14, MNT, PIGX, TXNRD1, PRDM2, CISH, ARLN, SPSB1, TMEM26,
TMEM37, SEC62, SERAC1, SZT2, PAX7, MYL9, SETD6, CENPU, TENM4, SUFU, MGAT3, SEC22C, POC5, TRIM58, SMARCC2, SNX29, FBXW8, NFYA, EHHADH, VMA12, RFWD3, STK17B, ZNF28, SGMS2, CDC14A,
DAB1, SYT11, RIOK3, KRT40, HES6, LAMP3, TDG, TRIM65, C8orf33, USP35, HTT, TBX15, CRNN, WFDC10B, ASPNAT, PLXNA1, PTPN18, AMOTL2, EIF5AL1, PGLS, AMMECR1, MAMLD1, SKI, DALRD3, IFT81,
OTP, ABHD2, DGKE, DNAAF9, SVOP, GUCY1A1, RP9, ZCCHC24, TMOD3, ZDHHC21, ICA1L, DNAL1, ZNHIT6, KPNA1, STK24, TOX4, CMTM4, LRRC2, POLR2C, PCGF2, NUP205, TAF9, COLGALT2, DMAC1, GDE1,
SCML4, ZNF268, FZD4, TMEM164, GET1, PDE8A, EIF1, LTBP2, KATNAL1, DMRT2, CNNM3, GTF3C5, ZNF92, PLPBP, C18orf63, IRAK3, SIGLEC7, CELF5, TMSB4Y, CDS2, MUC20, UGGT1, COX6B2, MTPAP, FOXN1,
ACTR1A, HECW1, ANAPC5, GRIA2, SIL1, ZC3HAV1, EDA, FAM124A, MSS51, SYT2, RUNX2, BCL2, SNHG28, NHLRC4, CCDC3, IPO9, LEPROTL1, LHFPL3, GUF1, SLC60A1, PISD, CDK12, C1QTNF8, SMIM21, SLMAP,
NAGLU, PGPEP1, PDCD1, OPTN, EFR3B, SLC38A7, ZNF304, RAP2A, EDA2R, CLSPN, PTAR1, ZNF845, STXBP6, COL4A2, LSAMP, ZNF781, IL10, CYTH4, TPP2, ABHD15, RAB3GAP1, SYNPO, MFAP3L, RUNX3, KIF6,
PDLIM5, PRPF38A, DTX3L, H2AJ, SLC12A2, LY75-CD302, ELMO1, BAZ1B, DPH2, TSPAN9, CLVS1, MYCBP2, CDC42, ADGRA2, PDE3B, MON2, SH3RF1, NRXN3, GPSM1, DMD, PRND, SLC25A37, POLDIP2, GRM7, AGPAT1,
ANO7, SYNJ2BP, SMAD7, TOMM5, DSC2, KIAA0040, NSL1, DEF8, PLXNA4, FAM131C, TXLNG, DENND11, STXBP5, PRKX, TGFBR1, CNPY1, CHTOP, LYRM7, DAG1, FAM177A1, GOLGB1, NXN, TM6SF2, FNIP2, SPEF1,
SRPK2, COX15, LRP5L, TYW2, RNF216, CENPBD1P, THAP2, ADGRG5, MKLN1, RIT1, LPIN3, STPG1, TRAK2, USP13, VHLL, SH2B3, UTP20, UBXN2A, PRMT2IP, PINK1, DNAH7, TET3, PTGFR, SACK1D, SYNJ2,
PDGFA, ZNF415, B3GALNT2, SLC2A12, SPATS2L, TIMM8B, GLI2, PRDM9, GPT2, UQCR11, PRL, TMEM87A, HDAC9, ARRB1, PLA2G15, MMRN2, MEGF9, TSPEAR, RHO, ERCC4, CDKN1B, CLIC6, COL5A1, PECAM1, MYD88,
ENO2, SERF1B, APOOL, ZG16, MACROD2, MRPL22, ZNF696, SDK1, FCGR2B, USP46, ADAMTS14, ALKBH8, APBB2, SH3BP2, STX7, MUC22, MIEF1, LPP, DGKD, APH1A, MDGA1, TC2N, LRP4, NALF2, LMNTD1,
PAPOLB, APPBP2, PLEKHA2, TMEM65, FAM120C, ZNF780A, MTRNR2L5, IQCE, ELK1, LGI4, CACNA1C, CTSO, CLEC12B, HS1BP3, PTK7, KCNQ3, ZNF70, TTLL4, ZNF547, PHLDB2, CREBZF, OSTM1, CD300LG, SEPTIN7, ZNF562,
CD226, SRPK1, ASXL2, OSBP2, TECPR2, CCR7, PEF1, PIP5K1C, ZNF12, PBDC1, CDC123, OTULIN, C6orf89, FAM234B, SFXN3, OTUD3, ARL11, ANKFY1, HLCS, CRACDL, SPRED1, MYO5B, ZBTB44, STX1B, SCN5A,
SBNO1, SH2D7, ZMYM2, ITGAL, ZNF567, ZNF865, NAV2, CHCHD6, IKZF1, PALM2AKAP2, STK16, FAM180A, CYFIP1, ASCC3, LOXL2, UBXN2B, ASH1L, RHOD, MAP1B, CDT1, TOE1, ALDH1A2, NRXN1, TK1, VASH2,
ARL5A, DDX17, RBMS2, CYP4F3, AOPEP, NAA30, DYNC1I1, C5orf63, YAF2, CLEC5A, MSTO1, SHROOM4, DNAJC5, CTAGE4, NAMPT, ELAPOR1, S100PBP, NUDT4, THBD, DCUN1D5, CTAGE9, ST8SIA5, PADI2, RCN1, PYROXD1,
FBXO44, GSTM4, EPB41L1, EEF2KMT, GATC, MTURN, PRRC2B, SOX11, CDV3, EIF5, SLC4A7, ZNF564, RCAN1, GLIS3, LNPK, MLKL, RALGPS1, CLCN5, RAPH1, ANKRD34C, UNC45B, PUS10, ILDR2, PDK1, ZNF561,
TTC39C, VCPIP1, ZFTA, CLRN1, SLC9A1, S1PR3, NEK7, ZNF808, PPARA, ZMYM4, RCOR3, ZSCAN1, RC3H1, KCNMA1, FKRP, EAF1, HS2ST1, TRAF3, INHBA, TADA1, RBBP5, CST9L, DNAJC3, TMEM116, MRPL9,
SYN2, PPP1R12B, TMEM135, TOP2A, THSD7A, FYTTD1, USP54, RANBP10, PEX19, GABRB2, ZNF701, CLN8, AFAP1, LCOR, BTLA, ANKS6, AP3M1, TIFA, OXCT1, POU4F2, NAV1, GAB2, ARHGAP25, CNGA1, RETSAT,
KCNN4, POGLUT1, ARID4B, ORAI2, FAM169A, ACADSB, ITGB2, FAM218A, ARHGAP29, FNDC1, RGPD1, APCDD1L, DNAJA2, LUM, HGSNAT, MYT1, PDPR, NSD2, IFIT2, GM2A, ZNF665, MYCL, SLC22A23, GLIPR1, HS6ST3,
ARRDC3, PTPN14, FAM8A1, POLR2J3, SS18L2, KCNK6, CDK5R2, TRERF1, ITGA2, NUSAP1, HTR2A, EML1, IFNAR2, DTNA, FAM169BP, ZDHHC15, ENY2, HK3, TMEM209, CYBC1, GADL1, TMIE, EGFL6, IL2RB, ZKSCAN4,
BMF, OR7A5, NAPEPLD, PHLDA1, TMEM108, SHISA9, KCNJ2, INSL4, RPS24, VGLL3, ATP4B, SH3GLB1, LRRC55, ATP2B1, NAPB, SMAGP, ZNF667, RGS12, ALOXE3, RCOR1, ZNF264, NEDD4L, LGALS8, NPR3, VCL,
ST6GAL2, UBE2D4, PARD3B, CORO2B, NLGN4Y, RAPGEF5, DTX3, C6orf163, SMS, BTG1, ERC2, CLEC4F, ZNF555, LEF1, SUMO4, SV2B, ZC3H14, USP24, KLHDC10, MEA1, CDK5R1, PCYOX1, FOXR2, ELOVL2, HOOK1,
KCNQ2, LILRB5, RUNX1T1, SPATA13, ACAP2, SLC24A4, TMEM151B, SLC30A4, TNK2, MARCHF6, LARS2, AP1B1, IL3, ZIC1, VWA3A, PDGFRA, SGO2, DICER1, NPTX2, RRP1B, GARIN6, PDGFC, CNR2, SHROOM3, SEPSECS,
GUCD1, SLC39A8, ZNF33A, SPPL2B, COLQ, HAS3, KRTAP10-7, NAA38, TMEM229B, DIPK1A, SETBP1, RARB, GTF3C1, GPATCH4, ANAPC16, ZKSCAN8, TP53TG3, CYP7B1, TBC1D14, ADAMTS5, PURA, DDR1, ZNF468, AK4, ARHGEF40,
NBEA, MARCHF3, ADIPOQ, TYW5, EXD2, PANX1, ACTC1, KLHL14, RAB3B, RAVER2, FSTL4, GAR1, FIGN, WDFY2, RGL3, C1orf198, SLC5A3, SGTA, TEX15, HDX, USHBP1, FOSL2, ZNF528, CCR5, SORCS3,
ZNF185, BHLHE40, NDP, SFTPB, INSYN2A, ZKSCAN1, PKP1, LMAN2L, ZNF276, ENTPD1, USP3, FOXA3, SPATA31D4, ZNF84, DPP6, TMEM192, HEBP2, KCNQ1, SOX5, FBXL18, SP100, CCNC, BCLAF1, FAM20A, SEC14L5,
CCDC120, MASP1, MACC1, HMGB1, EEF2K, MOXD1, MIER1, SNTB2, KDM4C, SPRING1, ZNF677, NFIB, CHST11, ZNF589, SPRN, WNT11, ZNF608, DRD2, GABRA4, PHF14, PSAP, MTRNR2L6, MBD4, BPNT2, C1orf116,
RAB11FIP1, RYBP, RPS6KA3, STK38L, FLRT3, CFAP418, HPSE2, ITPR2, BCL7A, NCAM1, KRT34, RRM2B, ASB4, HLA-DMA, GALNT10, UGT2B28, GABRA2, IL24, SS18, SH3RF3, CDK6, ARHGAP19, MYO1H, CAPN2, SNX1,
P2RY8, MMP20, SPOUT1, TUBB2B, PNMA2, ASXL1, MMGT1, TULP4, ZNF236, LYLDT1, POPDC1, ZSCAN26, GPR85, ZBED4, GPLD1, CAMKK1, JAGN1, TSFM, SLC4A8, AKNA, NAT1, SPDYE3, TUBB1, APOLD1, MRPS14,
DNAJC10, NMT2, PTCD3, GAB1, ZNF594, LONRF2, C19orf18, BCAP29, GRIN2D, PSMD13, ABCG2, RNF128, BACH2, TM9SF1, RASGEF1C, PALS1, TTK, MCFD2, HAVCR1, MTRNR2L10, DRP2, CCDC144NL, SYNM, USB1, NANOS1,
DSTYK, TMTC2, NPTXR, HEYL, PRICKLE2, PACSIN1, PTCD1, LMX1A, PSMF1, PSMB2, DCTN5, ADAM10, ABCB11, CD36, BTN2A2, KCNMB4, CSRNP1, THSD7B, RIC3, PLCXD1, OSMR, PDCD6IP, SLC47A2, RASD2, RNF157,
LARP1, UBFD1, CYP4F22, ACER2, NOL8, KCNJ3, PSMD10, KCNV1, PHYHIP, MFAP3, MRPL49, CEACAM7, TIMP2, TMEM201, MKI67, NHERF1, ELMOD2, KSR2, IGFBP3, CIMAP3, NUP210, DPF3, C9orf163, ADCY1, SLC7A5,
SENP6, NUP58, SERF1A, WNT16, MAP3K4, STC2, TRDN, GPR55, P4HA3, CTNS, ZCCHC7, SLC6A20, RUNDC1, ACVR1, KDM2A, KIF1C, GPER1, CLCC1, SAMD4A, TMEM119, RNF213, TNRC6C, AAR2, BRIP1, CALCRL,
PATE1, AP1S3, ZNF41, GDAP1L1, FAM78A, ALDH5A1, GNPNAT1, TNFSF4, UHMK1, LRATD2, EPB41L4A, RIMS3, SANBR, TNFRSF9, DNMT3A, GPS1, SMCR8, RGS3, SLC7A11, IL33R, RBM27, ZSCAN20, SYT15, CP, PHC1,
ZIC5, PDLIM1, ZNF568, NAA50, TRIO, CRISPLD1, DPY19L1, NLRC3, NSD1, USP36, DEFB118, ABCC5, KIAA0825, MID1, PLEKHO2, PCSK5, PPCDC, KIAA1143, SUV39H1, PPP1R3B, IL17REL, TAL1, GPD2, DIPK2B, ZNF706
